ZNF580 (zinc finger protein 580)
Homo sapiens, ChEA3 tissue library, all tissues

Content: genes co-expressed with the factor in samples of this tissue

Co-expressed genes (300):
SF3A2, UBE2M, ATP6V0C, ARHGDIA, CHCHD10, SLC33A2, TAF10, FBRSL1, JMJD8, ZNF865, CDT1, H1-10, CCDC106, MLST8, RAB11FIP3, ZNF358, PTOV1, HES4, HMX1, SLC25A10, TMUB1, TBX1, CTDNEP1, MZT2B, COMTD1,
BTBD2, PPDPF, CSNK1D, GLI4, AKT1S1, RAB11B, INO80E, CDKN2A, E4F1, CDC34, MXD4, GPAA1, FBRS, IFFO1, DMPK, TIGD5, ERF, HDAC10, SRM, SAMD11, NELFB, LRRC24, DOHH, PRR12, ZMYND19,
PRR7, CPTP, SCAF1, RTEL1-TNFRSF6B, RCE1, DUS1L, ANTKMT, MCRIP2, METRN, ZNF446, SLC25A1, TMEM259, TCEA2, KAZALD1, TMEM250, ANAPC2, AJM1, STUB1, MBD3, FZR1, RBM42, CCDC85B, P2RY11, C8orf82, ZNF787,
UTS2R, OR6L2P, PPP1R12C, NPAS1, LZTR1, CLASRP, CIMAP1B, ZBTB45, FAM50A, CNOT3, SLC2A4RG, SSBP4, PTMS, AC009299.5, IRF2BP1, PPP1R35, GNB2, UBALD2, FBXL19, MTA1, GSK3A, RNF40, FNDC10, STK11, KLF16,
PRR14, RPUSD1, ZSWIM4, TEDC2, MED25, RAC3, FAAP100, MAP2K2, RECQL4, NME3, CTXN1, MRPS12, CTU2, WFIKKN1, ZNF768, HSPBP1, GJD3, SNRNP70, ECI1, SENP3, TMEM129, HCFC1R1, FAM174C, ZNF784, SLC38A10,
UBE2S, EPN1, SETD1A, RNF126, RING1, NTN3, MZF1, CHERP, UFSP1, ACP4, SPATA2L, GGCX, THAP7, MAZ, RHOT2, FASTK, HAGHL, PEX39, REXO1, EMD, TAF6L, RAB5C, MRPL41, SHARPIN, POLRMT,
MARK4, INPP5E, ZNF444, ZNF777, DCAF15, SELENOO, DCXR, UBALD1, CDK16, BRAT1, LMF2, FAAP20, H2AX, ZNF598, NOP53, MED16, RNF208, ZBTB12, GPS1, VEGFB, CAPNS1, ENTREP3, AC004980.7, INTS15, MRPL12,
C1orf122, ATP5F1D, ZMIZ2, B3GALT4, GPR137, ATN1, USF2, CSNK1E, SPSB3, LENEP, METTL26, MAP2K7, TRABD, ATXN2L, AURKAIP1, CAPN15, PIGQ, CIMAP1A, ZNF703, CBX4, SLC25A22, MAP1S, TBC1D10B, RFNG, PRELID1,
GADD45GIP1, SH2B1, GSTT1, HEXIM1, RPL28, RP11-452G18.2, TELO2, BAX, CIC, ZNF324, JOSD2, DVL2, VPS9D1, CAMTA2, PTPN23, TLE5, ZNF219, SPSB2, SH3GLB2, ZNF276, OGFR, PDF, GIPC1, CACTIN, EDF1,
NAA10, KCTD17, NPEPL1, ISOC2, AGAP3, ZNF503, LRFN4, GRAMD1A, ZFTRAF1, RPL27, DVL1, FLOT1, LRWD1, MLLT1, HGS, DDX54, RNF187, SIX5, LRRC14, NOC4L, COX20, FOXC1, RPS9, ZFPM1, ZNF628,
PKMYT1, SART1, RNF224, CENPB, ZNF646, ZNF629, ADRA2C, EIF3G, DAPK3, CSK, FSCN2, PPP6R1, B4GALT2, RAVER1, GPX4, BEST1, DNPH1, PGP, ACBD4, UBXN6, RTL8A, CFAP410, POM121C, GTPBP6, ZNHIT2,
ABHD17A, RPS2, ARRDC1, HMG20B, SPOUT1, AMDHD2, EGLN2, PPP1R14B, GAL, NCLN, MPND, SLX1A, NAT14, MAN2C1, NPDC1, TAOK2, GGA3, STRN4, INAFM1, TRIP6, HSF1, SYMPK, BRI3, KDELR1, CCDC97
